# GOMF_FIBRONECTIN_BINDING

Organism: Mus musculus
Source: MSigDB 2026.2.Mm, GO molecular function

fibronectin binding

Members (40):
2300002M23Rik, BC051665, Ccdc80, Ccn2, Comp, Cts3, Cts8, Ctsj, Ctsk, Ctsl, Ctsm, Ctss, Epha1, Fbln1, Fstl3, Hsd17b12, Igfbp3, Igfbp5, Igfbp6, Itga3, Itga4, Itgav, Itgb1, Itgb3, Lilrb4a,
Loxl3, Lrrc15, Mfap2, Mmp13, Mmp2, Mmp9, Myoc, Plekha2, Sdc4, Ssc5d, Thbs1, Thbs4, Tnc, Tnfaip6, Vegfa

Exact source: GO:0001968
